GOBP_NEGATIVE_REGULATION_OF_T_CELL_APOPTOTIC_PROCESS
Mus musculus, MSigDB 2026.2.Mm, GO biological process

negative regulation of T cell apoptotic process

Exact source: GO:0070233

Members (28):
- Ada (adenosine deaminase)
- Arg2 (arginase type II)
- Blm (Bloom syndrome, RecQ like helicase)
- Bmp4 (bone morphogenetic protein 4)
- Ccl5 (C-C motif chemokine ligand 5)
- Cd27 (CD27 antigen)
- Dock8 (dedicator of cytokinesis 8)
- Efna1 (ephrin A1)
- Fadd (Fas associated via death domain)
- Gpam (glycerol-3-phosphate acyltransferase, mitochondrial)
- Hif1a (hypoxia inducible factor 1, alpha subunit)
- Ido1 (indoleamine 2,3-dioxygenase 1)
- Il7r (interleukin 7 receptor)
- Jak3 (Janus kinase 3)
- Pip (prolactin induced protein)
- Pnp (purine-nucleoside phosphorylase)
- Prkcq (protein kinase C, theta)
- Ptcra (pre T cell antigen receptor alpha)
- Rag1 (recombination activating 1)
- Rorc (RAR-related orphan receptor gamma)
- Serpinb9 (serine (or cysteine) peptidase inhibitor, clade B, member 9)
- Slc46a2 (solute carrier family 46, member 2)
- St3gal1 (ST3 beta-galactoside alpha-2,3-sialyltransferase 1)
- Sval2 (seminal vesicle antigen-like 2)
- Tnfrsf4 (tumor necrosis factor receptor superfamily, member 4)
- Tnfsf4 (tumor necrosis factor (ligand) superfamily, member 4)
- Tsc22d3 (TSC22 domain family, member 3)
- Vhl (von Hippel-Lindau tumor suppressor)
